# response to fructose

Organism: Macaca mulatta
Source: Gene Ontology annotations
Aspect: biological process
Evidence codes: IEA electronic annotation

Any process that results in a change in state or activity of a cell or an organism (in terms of movement, secretion, enzyme production, gene expression, etc.) as a result of a fructose stimulus.

Genes annotated directly (1):
- SLC2A5 (solute carrier family 2 member 5): involved in, IEA

Identifier: GO:0009750
Synonyms: response to fructose stimulus
Parent terms: is a response to hexose
Child terms with annotated genes: cellular response to fructose stimulus (1)
